Gene set: cochlear outer hair cell degeneration
Species: Mus musculus (genes given as human orthologs)
Database: Harmonizome dataset MPO Gene-Phenotype Associations
Description: degeneration or loss of the columnar outer hair sensory cells of the organ of Corti (Mammalian Phenotype Ontology, MP_0004404)
Link: http://www.informatics.jax.org/searches/Phat.cgi?id=MP:0004404
Set type: phenotype
Association: gene-phenotype associations from phenotyping studies of knockout mice
Measurement: association by various assays depending on phenotype

Genes (64):
- KCNQ4 (potassium voltage-gated channel subfamily Q member 4)
- MSRB3 (methionine sulfoxide reductase B3)
- CLDN11 (claudin 11)
- POU4F3 (POU class 4 homeobox 3)
- MIR96 (microRNA 96)
- TUB (TUB bipartite transcription factor)
- WHRN (whirlin)
- THRB (thyroid hormone receptor beta)
- ATP2B2 (ATPase plasma membrane Ca2+ transporting 2)
- SLC26A4 (solute carrier family 26 member 4)
- NDP (norrin cystine knot growth factor NDP)
- GABRB2 (gamma-aminobutyric acid type A receptor subunit beta2)
- GFI1 (growth factor independent 1 transcriptional repressor)
- CDH23 (cadherin related 23)
- GRID1 (glutamate ionotropic receptor delta type subunit 1)
- LRTOMT (leucine rich transmembrane and O-methyltransferase domain containing)
- CLIC5 (CLIC family member 5)
- FZD4 (frizzled class receptor 4)
- KCNQ1 (potassium voltage-gated channel subfamily Q member 1)
- PSAP (prosaposin)
- MPV17 (mitochondrial inner membrane protein MPV17)
- SYNJ2 (synaptojanin 2)
- APOE (apolipoprotein E)
- MARVELD2 (MARVEL domain containing 2)
- ATOH1 (atonal bHLH transcription factor 1)
- SYNE4 (spectrin repeat containing nuclear envelope family member 4)
- ATP8B1 (ATPase phospholipid transporting 8B1)
- CLDN9 (claudin 9)
- SLC26A5 (solute carrier family 26 member 5)
- SLC12A6 (solute carrier family 12 member 6)
- CASP3 (caspase 3)
- CACNA1D (calcium voltage-gated channel subunit alpha1 D)
- PCDH15 (protocadherin related 15)
- SUN1 (Sad1 and UNC84 domain containing 1)
- MYO6 (myosin VI)
- USH1G (USH1 protein network component sans)
- POLG (DNA polymerase gamma, catalytic subunit)
- SCARB2 (scavenger receptor class B member 2)
- MYO7A (myosin VIIA)
- GABRB3 (gamma-aminobutyric acid type A receptor subunit beta3)
- SOD1 (superoxide dismutase 1)
- SLC19A2 (solute carrier family 19 member 2)
- S1PR2 (sphingosine-1-phosphate receptor 2)
- ADGRV1 (adhesion G protein-coupled receptor V1)
- BARHL1 (BarH like homeobox 1)
- PAX8 (paired box 8)
- USH1C (USH1 protein network component harmonin)
- ALG10 (ALG10 alpha-1,2-glucosyltransferase)
- LHFPL5 (LHFPL tetraspan subfamily member 5)
- CELSR1 (cadherin EGF LAG seven-pass G-type receptor 1)
- ESPN (espin)
- TMPRSS3 (transmembrane serine protease 3)
- SLC12A7 (solute carrier family 12 member 7)
- GABRA5 (gamma-aminobutyric acid type A receptor subunit alpha5)
- CLDN14 (claudin 14)
- KCNMA1 (potassium calcium-activated channel subfamily M alpha 1)
- MYO3A (myosin IIIA)
- GPX1 (glutathione peroxidase 1)
- GATA3 (GATA binding protein 3)
- GJB6 (gap junction protein beta 6)
- KCNJ10 (potassium inwardly rectifying channel subfamily J member 10)
- TMC1 (transmembrane channel like 1)
- SLC4A7 (solute carrier family 4 member 7)
- CDKN2D (cyclin dependent kinase inhibitor 2D)
